# MIXL1 (Mix paired-like homeobox)

Organism: Homo sapiens
Source: ChEA3, GTEx co-expression library
Content: the 300 genes whose expression follows the factor's most closely across GTEx samples

Co-expressed genes (299):
TNFRSF17, POU2AF1, SLAMF7, PIM2, TNFRSF13B, PNOC, BFSP2, IRF4, CD27, PAX5, EAF2, MYBL2, STAP1, NUP210, BTLA, FCRLA, TLR7, POU2F2, EED, CLECL1, FCRL5, P2RY10, GPR15, MZB1, SLAMF1,
PLEKHG7, OAS2, CD70, RUMY4, LINC00996, MCM2, TMEM156, IKZF3, ATAD5, LPXN, CD48, BCAS4, CD79A, SIDT1, HELLS, CLEC17A, RUMY2, SEMA7A, GPR55, HLA-DPB2, TNFRSF8, IL21R, WDFY4, PLCG2, EBI3,
ADGRF3, MIR5195, MAP4K1, TCL1A, CSTF3-DT, PIF1, NEUROG2, TLR10, RUMY1, FAM111B, SPN, CENPM, CD180, FAM30A, NFKBIE, IFNG-AS1, LINC01307, TNF, CD80, LINC01694, LINC01215, FCER2, LGALS14, ITGA4, BLNK,
UBE2J1, MIR155HG, SPIB, TNFRSF13C, GLYATL1B, MCOLN2, SCIMP, BORA, XXYLT1-AS2, RFC4, RRM2, LY75, LTA, IRF5, LAX1, FEN1, SP140, LINC00158, ZC3H12D, BTK, TMPO, IGLL5, CCR6, MCM5, MKI67,
PIK3CD-AS2, CCNI2, CD226, ESCO2, DNA2, FBXO5, ANKLE1, TNFSF9, BFSP2-AS1, SASS6, LINC01749, ZNF878, SEPTIN6, TMSB4X, AURKB, MIR3142HG, RAD54B, HLA-DQA1, WDR76, SLAMF6, RFC3, SIT1, MIR3681HG, POLQ, PCNA,
ORC1, LMNB1, SNX25, TNFSF11, ITGB7, CCNF, IL9R, SCARNA9, TCF19, SGO1, TMEM277P, DEPDC1B, PRIM1, NCAPD2, CLEC2D, HPDL, NUSAP1, ZNF724, XRCC2, MTFR2, ORC6, EML2-AS1, VOPP1, APOBEC3H, TYMS,
APOBEC3G, P2RY8, CCR7, TRAF3, CD40, CERKL, LINC00426, RNGTT, GCSAM, HMHB1, E2F7, IRF8, IFIH1, LRP8-DT, IRAG2, LINC01480, RHOH, RAD51AP1, BLM, TEX9, USP48, KCNQ5-IT1, MAD2L1, SEL1L3, RFX5,
RHEBL1, MND1, LINC02539, PTK2B, LINC01572, CASP3, GINS2, ADGRG5, DOCK2, PRPSAP2, IL23R, SKA1, DTL, STIL, IL4I1, BUB1, STAT1, CD38, MS4A1, LINC01056, EIF2AK2, BTN2A2, MTBP, CCR8, LINC01732,
TIFA, LINC02090, SAILR, ZGRF1, IFNA2, CHRNA6, WDHD1, CDT1, BRCA2, HMSD, KIFC1, HVCN1, FAM215A, IFI44L, ZNF318, PSMB9, AICDA, HLA-DOA, ZNF681, EXO1, PCLAF, TRAF1, LINC01684, NIN, ANP32A,
LINC01675, BRI3BP, ZNF695, EDEM1, ANP32E, APOBEC3D, TEDC2, HMX2, TBC1D31, MCM3, RAB39A, POLR3K, MYO1G, TSPAN33, GINS4, EME1, SAMD10, APOBEC3F, HMGB2, CD22, CENPK, CLNK, AP1S3, NCAPG, ENTPD1,
ZWINT, CCDC26, SART3, GPR174, HLA-DRA, WNT10A, OAS3, CENPA, POP1, VRK1, PPAT, RUFY4, EDRF1-AS1, RAD54L, SPC25, CNR2, CEPT1, RPA3, APELA, RFC5, TOPBP1, CXCR3, PARP1, DSCC1, FANCG,
GNGT2, HJURP, LINC01800, ZNF296, HASPIN, GAPDH, OR6S1, CIP2A, DNMT1, CDC7, MX1, ANGPTL6, LINC01619, KIF18B, HCG25, IL16, RNU5A-1, CD52, GRAP, LILRB1, CD79B, VASH2, NCAPH, HMX3
